Organism: Caenorhabditis elegans
Source: WormEnrichr library GO Biological Process AutoRIF Predicted zscore
Set type: genes predicted for the term from their co-expression with genes already linked to it

Genes (200):
ags-3, arrd-4, arx-6, ast-1, atf-2, atf-6, atg-4.1, B0250.12, B0286.1, bath-38, bed-2, bkip-1, C05D9.7, C05E11.3, C05G5.5, C06A6.2, C08F1.10, C08F1.11, C11H1.7, C16H3.3, C17G1.5, C33D9.6, C40A11.4, C40A11.6, C44H9.7,
C48B4.3, C56E6.2, C56G2.4, cdc-14, ceh-16, ceh-20, ceh-27, ceh-58, ceh-6, cey-1, cfz-2, cki-1, cnd-1, cog-1, cpg-24, cst-1, cwn-2, daf-19, dct-1, ddr-2, dhhc-1, dmd-4, dmd-5, dpy-27, dsh-1,
dyf-7, ebax-1, EEED8.15, EEED8.2, efn-2, elt-6, epc-1, epn-1, ergi-1, exc-9, eya-1, F11C1.7, F13E9.11, F14B4.1, F18A11.2, F18A11.3, F20C5.6, F33E2.5, F35D2.3, F38B6.6, F47G4.4, F48E3.6, F48F7.6, F52G3.1, F53B3.5,
F53C3.3, F57A8.1, F57G12.1, F58H1.5, F59B2.8, F59C12.3, faxc-1, fbxb-101, fbxb-77, fbxb-88, fbxc-40, fkb-7, fkh-2, flcn-1, fox-1, ftt-2, gldi-4, goa-1, H28G03.2, ham-1, hlh-14, hmg-1.2, hmg-11, hpk-1, hpl-1,
ifa-3, ife-4, igcm-3, igcm-4, ins-34, inso-1, irx-1, K01A2.4, K04B12.2, K09F5.6, kal-1, ldb-1, let-60, let-607, lin-11, lin-32, lin-39, lin-66, lrch-1, M01B2.10, M03D4.4, mab-20, magu-2, magu-3, mbk-2,
mec-6, mec-8, mig-10, mig-13, mig-2, miz-1, mps-2, nhr-168, nhr-46, nra-3, nsy-4, pat-9, pha-4, plr-1, pptr-1, pqn-53, prkl-1, pxd-1, R02D5.1, R08B4.3, R11G1.2, rabr-1, rgs-5, rig-5, scpl-3,
sdn-1, set-19, set-20, sfrp-1, skr-21, somi-1, sorf-1, spig-12, sto-1, sup-12, syd-9, sym-2, T02E9.5, T09B4.5, T20F10.2, T23F11.4, T26C12.3, T28F4.1, tbx-2, tcl-2, tlp-1, tsp-17, ttbk-7, twf-2, ugt-50,
unc-115, unc-120, unc-3, unc-97, vab-23, vab-3, W03G11.4, W04A8.4, W05B10.4, W05H12.2, Y105E8B.7, Y110A2AL.4, Y119C1B.10, Y17G9B.2, Y37E11B.1, Y51H4A.1, Y55D5A.1, Y65A5A.1, zag-1, zfp-1, zig-10, ZK1320.11, ZK484.3, ZK512.1, ZK512.11

Set: regulation of mesodermal cell fate specification (GO:0042661)
